response to actinomycin D
Mus musculus, Gene Ontology annotations

Any process that results in a change in state or activity of a cell or an organism (in terms of movement, secretion, enzyme production, gene expression, etc.) as a result of an actinomycin D stimulus.

Identifier: GO:0072716
Parent terms: is a response to antibiotic; is a response to nitrogen compound; is a response to oxygen-containing compound
Child terms with annotated genes: cellular response to actinomycin D (3)
Aspect: biological process
Evidence codes: IEA electronic annotation; ISO sequence orthology

Genes annotated directly (1):
- Kat7 (K(lysine) acetyltransferase 7): involved in, IEA; ISO

Further genes annotated to more specific terms (3):
Rpl23, Trp53, Mdm2
